# rel

Organism: Danio rerio
Source: FishEnrichr library GO Biological Process 2018
Set type: genes annotated to a Gene Ontology biological process

Genes (53):
bmal1a cc2d1a cux2a cux2b dpf2l drap1 foxo4 foxo6a foxo6b gcfc2 hdac9b inpp5ka inpp5kb jarid2b LOC101884037 maf1a maf1b mbd2 mecp2 men1 mkxa ncor1 ncor2 nfia nfic
nfyc nr1h3 nr1h4 nr1h5 paxbp1 pcgf6 per2 per3 phf21aa phf21ab ppid rsf1a rsf1b ruvbl2 sars1 sbno2a si:ch73-138e16 si:ch73-299h12 si:ch73-386h18 si:dkey-106g10 si:dkeyp-68b7 sin3b sirt2 tcf25 usp42
wwp2 znf366 znf536
